Childhood Oligoastrocytoma
Homo sapiens, Harmonizome dataset DisGeNET Gene-Disease Associations

Link: https://www.disgenet.org/browser/0/1/0/C3899649
Set type: disease
Association: gene-disease associations curated from genetic association studies
Measurement: genetic association by data aggregation from genome-wide association and other genetic association studies

Genes (22):
- ATRX (ATRX chromatin remodeler)
- CACNA1F (calcium voltage-gated channel subunit alpha1 F)
- CD99 (CD99 molecule (Xg blood group))
- CIC (capicua transcriptional repressor)
- DCX (doublecortin)
- EZH2 (enhancer of zeste 2 polycomb repressive complex 2 subunit)
- GFAP (glial fibrillary acidic protein)
- HSPG2 (heparan sulfate proteoglycan 2)
- IDH1 (isocitrate dehydrogenase (NADP(+)) 1)
- IDH2 (isocitrate dehydrogenase (NADP(+)) 2)
- IGFBP2 (insulin like growth factor binding protein 2)
- KAZALD1 (Kazal type serine peptidase inhibitor domain 1)
- MGMT (O-6-methylguanine-DNA methyltransferase)
- MIB1 (MIB E3 ubiquitin protein ligase 1)
- MKI67 (marker of proliferation Ki-67)
- MLH3 (mutL homolog 3)
- NES (nestin)
- PTEN (phosphatase and tensin homolog)
- RAB27B (RAB27B, member RAS oncogene family)
- TERT (telomerase reverse transcriptase)
- TIMP1 (TIMP metallopeptidase inhibitor 1)
- TP53 (tumor protein p53)
